GO term: positive regulation of non-motile cilium assembly
Species: Bos taurus
Database: Gene Ontology annotations
Description: Any process that activates or increases the frequency, rate or extent of non-motile cilium assembly.
Identifier: GO:1902857
Parent terms: is a positive regulation of cilium assembly; is a regulation of non-motile cilium assembly
Regulates: positively regulates non-motile cilium assembly
Aspect: biological process
Evidence codes: IEA electronic annotation

Genes annotated directly: involved in, IEA (4):
CEP135 SEPTIN7 SEPTIN9 WRAP73
